Organism: Homo sapiens
Source: Enrichr library Orphanet Augmented 2021
Set type: genes associated with a disease
Resource: http://www.orphadata.org/

Genes (102):
PHF6, TAOK1, BRWD3, CHML, ALMS1, AFF4, CEP170, APC, USP9X, ASCC3, SKIC3, VPS13A, TMTC3, MSH6, ERCC6L2, ANKRD17, FER, KDM3B, ZNF638, DYNC2H1, PBRM1, CHD1, FRS2, TOP2B, SLC39A10,
NSD1, UBE3A, USP34, RIF1, ARID2, PTPN11, ZNF644, MTOR, PRKDC, MGA, ATRX, LATS1, DMXL1, ICE1, MIB1, SACS, PLEKHA8, MED13, TPR, RAB11FIP2, SMARCAD1, GSK3B, FGD6, HECTD1, LTN1,
UBR5, FBXO30, QSER1, FOXL2, DICER1, SHPRH, CPLANE1, CHD8, NF1, NUFIP2, UTP20, PIK3C2A, CHD9, WRN, ANKRD50, TNPO1, FEM1B, MACF1, RBM12B, TNKS2, CEP350, SETD2, ATR, CCDC150P1, FOXL2NB,
TNKS, SMAD5, RC3H2, BDP1, RB1CC1, SLK, DNAJC13, KIF5B, RASA1, HNRNPU, CEP192, AHCTF1, SOCS4, BIRC6, RANBP2, RAB3GAP2, CEP295, STRN, ZBED6, ROCK2, ZMYM4, CASP8AP2, FUBP1, PIKFYVE, TASOR2,
RLIM, PANK3

Gene set: Maligant granulosa cell tumor of the ovary ORPHA:99915
